Gene list: MP_ABNORMAL_HYPOGLOSSAL_NERVE_MORPHOLOGY
Species: Mus musculus
Database: MSigDB 2026.2.Mm, Mammalian Phenotype Ontology
Description: any structural anomaly of the motor nerve which innervates all the intrinsic and all but one of the extrinsic muscles of the tongue
Exact source: MP:0001076

Members (51):
- 4933434E20Rik
- Actn4 (actinin alpha 4)
- Arhgap35 (Rho GTPase activating protein 35)
- Atg16l1 (autophagy related 16 like 1)
- Auts2 (autism susceptibility candidate 2)
- B9d2 (B9 protein domain 2)
- Brd2 (bromodomain containing 2)
- Capza2 (capping actin protein of muscle Z-line subunit alpha 2)
- Cbx6 (chromobox 6)
- Cdk5 (cyclin dependent kinase 5)
- Cfap53 (cilia and flagella associated protein 53)
- Chtop (chromatin target of PRMT1)
- Cir1
- Cln8 (CLN8 transmembrane ER and ERGIC protein)
- Cmip (c-Maf inducing protein)
- Cog6 (component of oligomeric golgi complex 6)
- Crim1 (cysteine rich transmembrane BMP regulator 1)
- Cyp11a1 (cytochrome P450, family 11, subfamily a, polypeptide 1)
- D930028M14Rik (RIKEN cDNA D930028M14 gene)
- Dbn1 (drebrin 1)
- Dhx35 (DEAH-box helicase 35)
- Erbb2 (erb-b2 receptor tyrosine kinase 2)
- Flvcr2 (feline leukemia virus subgroup C cellular receptor 2)
- Fut8 (fucosyltransferase 8)
- Gm5544 (predicted gene 5544)
- H13 (histocompatibility 13)
- Hmgxb3 (HMG box domain containing 3)
- Hrk (harakiri, BCL2 interacting protein (contains only BH3 domain))
- Kifbp (kinesin family binding protein)
- Mnx1 (motor neuron and pancreas homeobox 1)
- Morc2a (microrchidia 2A)
- Nrg1 (neuregulin 1)
- Nsun2 (NOL1/NOP2/Sun domain family member 2)
- Polb (polymerase (DNA directed), beta)
- Prmt7 (protein arginine N-methyltransferase 7)
- Prrc2b (proline-rich coiled-coil 2B)
- Psph (phosphoserine phosphatase)
- Reg2 (regenerating islet-derived 2)
- Rpgrip1l (Rpgrip1-like)
- Sall3 (spalt like transcription factor 3)
- Setd5 (SET domain containing 5)
- Sh3pxd2a (SH3 and PX domains 2A)
- Slc20a2 (solute carrier family 20, member 2)
- Smg9 (SMG9 nonsense mediated mRNA decay factor)
- Ssr2 (signal sequence receptor, beta)
- Tecr (trans-2,3-enoyl-CoA reductase)
- Traf6 (TNF receptor-associated factor 6)
- Tulp4 (TUB like protein 4)
- Unk (unkempt family zinc finger)
- Xpnpep1 (X-prolyl aminopeptidase (aminopeptidase P) 1, soluble)
- Zmynd11 (zinc finger, MYND domain containing 11)
